Organism: Homo sapiens
Source: Human Phenotype Ontology gene annotations

Genes with this phenotype in their diseases (1):
- STAB1 (stabilin 1): isolated hyperferritinemia (OMIM:620729, 12/12)

Further genes annotated to more specific terms (59):
AK2, ALK, BCS1L, BMP2, BMP6, CP, CPOX, FOCAD, FTH1, FTL, GBA1, GFER, GLRX5, HACE1, HAMP, HAVCR2, HFE, HJV, HLA-DRB1, HMOX1, IFIH1, IFNG, IFT56, IL6, ITK,
KARS1, KCNN4, LACC1, LIN28B, LMO1, LYST, MCM10, MIF, MPV17, MYCN, NLRC4, PHOX2B, PIEZO1, PIGA, PIK3CG, PKLR, PRF1, PSMB9, PUS1, RC3H1, SCARB2, SLC19A1, SLC25A38, SLC30A10, SLC40A1,
SLC4A1, SLC7A7, STAT2, STEAP3, STX11, STXBP2, TFR2, UNC13D, XIAP

Phenotype: Abnormal circulating ferritin concentration
A deviation from the normal circulating concentration of ferritin. Ferritin concentration can be measured in serum or plasma.
Identifier: HP:0040133
Synonyms: Abnormal plasma ferritin; Abnormal serum ferritin
Parent terms: is a Abnormal circulating protein concentration
Child terms with annotated genes: Increased circulating ferritin concentration (57); Decreased circulating ferritin concentration (4)
